3-isopropylmalate dehydrogenase activity
Candida albicans SC5314, Gene Ontology annotations

Catalysis of the reaction: (2R,3S)-3-isopropylmalate + NAD+ = 4-methyl-2-oxopentanoate + CO2 + NADH.

Identifier: GO:0003862
Parent terms: is a oxidoreductase activity, acting on the CH-OH group of donors, NAD or NADP as acceptor
Aspect: molecular function
Evidence codes: IBA biological aspect of ancestor; IDA direct assay; IGI genetic interaction; NAS non-traceable author statement

Genes annotated directly (1):
- LEU2 (3-isopropylmalate dehydrogenase): enables, IGI with RefSeq:NP_414615; NAS; IDA; IBA
